Organism: Homo sapiens
Source: GTRD 20.06 (part 2 of 4)
Method: at least one ChIP-seq meta-cluster of the factor in the promoter, -1000 to +100 bp from the transcription start site

Bound genes, continued:
ATAT1, LARP1B, AC110769.1, SHBG, CCDC68, NLRP12, MTA1, TOR2A, AMFR, ZNHIT1, CTU1, ADAP1, ZZZ3, RALGAPA2, ADAR, ANXA7, ENSG00000271335, ENSG00000269107, QKI, TMEM181, ENSG00000242337, MMRN1, BCKDK, MTLN, RPGRIP1L,
PNKD, NAA80, KRTAP3-1, RPL6, ENSG00000272192, PAXBP1, MAU2, FBXO6, AC004771.3, AC100778.1, ENSG00000232202, EEF1A1, TGFA, SPTAN1, B4GALNT1, ENSG00000254610, NEU4, TNFRSF21, UNC13A, HMGXB3, CUL7, PACC1, ENSG00000270316, ALDH4A1, NPIPB8,
URI1, LRP6, EIF4G3, ZNF551, RHOU, ENSG00000230185, DTL, IDE, SH3GL1, RPL23AP7, ENSG00000253330, RHPN1, AC010976.1, ENSG00000280050, ZFAND5, THAP8, YIF1A, NR1H3, SYF2, GBA2, ENSG00000232504, ZNF37A, EIF3B, APOBEC3C, ENSG00000260729,
CTNS, RELL2, NRIP1, FAM216A, KPNA6, SLCO4A1-AS1, ENSG00000262583, MRM2, NDUFA10, PLD6, LOC100288637, PURPL, TMEM97, BBIP1, AC137630.3, AL627171.1, CWC25, WDR12, TUBE1, PON2, TNFRSF14, NR1D1, ZSCAN32, SAMHD1, RN7SL832P,
SPECC1L, RABGAP1, MXRA7, ENSG00000186854, MRPL3, SECISBP2L, USP53, ENSG00000226200, OS9, RPS18, LCN12, ZBTB12, ACP6, KIAA0319, ENSG00000273297, AAGAB, BCCIP, HIF1AN, ENSG00000258539, FGD5-AS1, SLC16A3, CARS2, XKR9, LIM2, ENSG00000258941,
SRRM1, ENSG00000266202, ENSG00000279488, TMEM184A, ENSG00000262633, XPR1, SVIL-AS1, RABL2A, SNRPE, METTL3, PSMD13, METTL23, ORAI1, TET3, STK3, NCDN, UNC13B, PLEKHG4, FOXP2, LONRF3, FASTK, LOC105372705, SAMD8, MTAP, DHX32,
RNF169, ENSG00000223473, NUP50-DT, SPMIP6, UBE2D1, HERC3, BCL2L11, AL160291.1, ENSG00000226864, PSMD12, ENSG00000261522, TAB2, AHI1-DT, AL136301.1, NRF1, ENSG00000245322, SCIRT, GATM, PGP, PITX1, F2RL1, POGK, ENSG00000166848, ENSG00000269755, BEND3,
SMAD6, POMT2, ING5, ENSG00000180385, AC006238.1, TMUB1, AC020765.2, ZNF485, GSE1, NME1, RUBCN, DNAJC4, NEUROD4, ABCC2, ZNF540, RAB4A-AS1, ENSG00000279048, FYCO1, FASTKD1, DENND1A, ABCA15P, PRICKLE3, AC005529.1, MAGOH, UQCC5,
CFAP20, AGFG2, AIFM2, TUBA1B, DCAF12, ECSIT, SRC, AC091979.2, GIT1, VTA1, ENSG00000276784, CREM, MAPK8IP1, ENSG00000256100, MAN1B1-DT, LOC101927702, STXBP4, ALKBH3, MAB21L3, ZUP1, TAF1C, PROCR, ZNF764, GTSE1-DT, PLEKHM1P1,
RMDN3, TSHZ1, MYL6B-AS1, AC026803.2, HOOK3, APOA1, CNTLN, INVS, MCC, SIGIRR, MIR1538, AP001880.2, IRGQ, ATP5MC2, SPATA7, ENSG00000260352, RRP1B, SECTM1, AL139383.1, EME2, CCDC51, MEX3D, ENSG00000279446, AC103724.3, GPR176-DT,
ZBTB44-DT, MMP19, GATAD1, PIGN, SNU13, MCM9, ENSG00000252211, H2BC4, ERBB3, ENSG00000235790, SLC68A1, VAMP7, ARHGEF40, POMGNT1, ENSG00000258957, ENSG00000248461, TMTC3, TAP2, ENSG00000234509, TSNARE1, CPAP, CCP110, ENSG00000260018, USP30, UBE2B,
SURF4, AC010761.6, CALR3, FAU, TET1, GAN, NSUN5, LINC02175, NEK10, ENSG00000232445, MIR548AQ, GABARAPL1, SP140L, PTGES3L-AARSD1, TOMM5, SYT17, FBXO48, DDX25, TTC39B, CIB2, KBTBD11-OT1, ENSG00000165121, POLR2M, CDK5, PREPL,
ZNF180, SPIN3, TMEM126B, ZNF687-AS1, YBX1P7, CPED1, H4C5, AK1, UBAP1, BAIAP2, ITGB2, AC078846.1, RAB3IL1, ZNF19, ZFPL1, MPDU1, LDLR, C5orf15, TBX6, ENSG00000256164, GTF3C5, IFNAR1, AC026471.1, LOC124905134, PIM1,
LTBP1, ENSG00000226239, G6PD, TASOR2, TMEM102, ENSG00000245750, ATG7, GEMIN5, PSMC4, SERPINA10, ZNF444, KIF11, ATP5F1D, LINC01844, HACL2, ENSG00000259066, ENSG00000233270, BCL10, PCCA, RAPGEF5, MAN1A1, DSG1-AS1, NKIRAS2, ZNF596, LOC124905013,
GMDS-DT, SLC7A7, MIR3188, ASPSCR1, ENSG00000259235, THEM4, AL162595.2, ECI2, GNPAT, SLC9B1, TUFM, AC016738.1, PLK4, CA5BP1, SNAPC2, LOC105370947, ENSG00000244619, ISL2, ATG4C, ZNF783, TFPI, UHRF2, GFI1B, KIF23-AS1, DDX31,
MARCHF9, RNA5SP429, USP38-DT, PRMT2, ZNF292, SRRD, EOLA1-DT, RASAL2, RPL36, ENSG00000261094, PRKAA1, SCGN, SSTR5-AS1, BEND6, CDK5RAP2, AL355303.1, BEST1, SGK2, MIDN, ENSG00000230570, AC242426.2, DDX42, LAMTOR5, TXNL4B, PIAS4,
WDR11-DT, PIK3CA, PPIAP68, BRD10, ENSG00000262001, SGF29, LCDR, CHCT1, KIFC2, GNG4, ENSG00000267084, ABCC12, DNAAF11, RPL24, AJ009632.2, LINC00652, LINC00240, ARFRP1, LINC00857, MRPL20, RPH3A, REXO4, MBL2, CASP8, TRAF3IP2-AS1,
AP2S1, GSTK1, NICN1, RIDA, ITGB1BP1, SEMA6A-AS1, PSMG3, ZNF878, SEC16A, NDUFA9, G3BP1, DMAP1, AC022498.1, PGAM1, ENSG00000240050, UBALD1, CNOT1, CHRNB2, ENSG00000272269, ENSG00000245526, CDKL4, AUTS2, GTF2F2, TRIM15, SLC30A6-DT,
IRF1, TOMM7, ENSG00000273596, YWHAEP7, IMP4, MIR4664, CLIP1, ARHGEF3, ZMYND8, FSD1, A2M, ATP8B2, SGCE, HAUS2, LARP4B, SARDH, ERI1, AL163953.1, SPART, RPS20, ENSG00000236617, HEXIM2-AS2, POLR3C, INAFM1, ANAPC10,
FKBP9, DUSP19, NCOA4, MIR4672, PRELID2, WNK4, TMPOP2, UBL3, TSC2, PDIK1L, WDR35-DT, ENSG00000111850, LSM14B, FALEC, ENSG00000230310, LOC102724023, RAP2C, GTF3C6, ASL, ANLN, DCUN1D1, ENSG00000215483, ENSG00000223745, FZD9, PTK6,
ENSG00000283590, LOC124904048, AC093152.1, SOX9, ENSG00000231188, MYOM1, TRMT61A, CARD10, NT5DC3, SLC46A1, AC012370.1, ENSG00000273701, PPP1CB, GLMP, AMD1, VWC2L, TLCD1, AC211476.2, PEX11B, SERGEF, PRIMPOL, KANK4, SCO1, CNOT10, CDC14B,
PRUNE1, COBLL1, LRP5L, HDHD2, VPS4A, LRRC41, ENSG00000255054, TRPC4AP, SLC6A13, ENSG00000264057, ZNF77, THAP4, GDA, ATP2B4, SLC22A9, ENSG00000272645, UBE2J2, TMEM82, AC136618.1, PPIF, KIAA0319L, KDF1, ASAP2, AL356488.2, RNU6-287P,
IL11RA, FLII, ACYP1, ARFIP2, KAT8, TOLLIP, SNORD55, APBA1, ENSG00000259641, SLC35D1, POLR2H, MOGAT1, ENSG00000254929, GADD45A, AMER1, FAM76A, DNAH11, ECHDC2, TPRN, IER3, LOC105372295, AL360268.2, ENSG00000266575, FAM117B, ERP44,
ENSG00000224277, ENSG00000242198, SLMAP, BTN3A3, MRPL53, COQ7-DT, SAR1B, ACO1, MAP3K2-DT, NOPCHAP1, ENSG00000272822, GOLT1A, SERPINA1, RRAS, PHB2, MTMR2, TIMM8A, RANBP3-DT, ZMYM6, MED28-DT, UBFD1, AKAIN1, CYP27A1, DLX6, DCP1B,
ENSG00000260420, DNASE1, TYMS, MTCH2, ATXN7, PLA2G6, MXI1, AC246785.3, RMRP, DNLZ, NEDD9, STUB1-DT, ST7-OT4, DDX56, ARPC4, ATF6-DT, WARS2-AS1, SIRAL2, SHANK2, SLC23A1, EIF3G, NMT2, RCC2, ENSG00000220804, FDXACB1,
TNKS2-DT, ZNF597, CPSF3, LRFN4, NRBP1, RPL10P15, MRPS28, PHETA1, PROS1, ZSCAN12, DCAKD, ENSG00000263307, LOC102724087, USP40, EMC3, BBLN, ARID2, DGKD, LOC124904890, ADPRM, RUSC1, HNF1A-AS1, ENSG00000265342, CCN6, ENSG00000124593,
ENPP3, CDC6, PLAC8, DPM2, ZNF165, ENSG00000233975, AP000350.5, FBXW2, TFR2, ACBD3, SLC17A9, IRF3, LRRC1, GLIS2, RNF187, ZNF324B, FAH, HDGF, FAN1, TMEM248, CRY2, SMIM15, DGCR8, HMGN4, NEURL4,
RFWD3, AC243585.2, ACADM, ENSG00000213888, SPACA9, AHCYL1, ENSG00000273066, CLINT1, SLC22A4, UBAP2L, NUFIP1, SPRYD7, PTPN11, SOX6, EXOSC5, AQP3, ZNF425, KRTCAP2, KIF21A, PKD1L2, PHF14, ENSG00000215838, SFI1, GTF2I, USP22,
RAB40C, YAE1, AC131235.3, TXLNG, BUD13, PITHD1, PCBP1-AS1, SLC25A12, TBC1D5, WDFY2, ADCY7, HLA-C, ALG6, FAM234B, ISCA2, AKAP17A, CD68, MAN1B1, LTB4R2, AP001178.1, RNF114, YWHAQ, SLC2A9, KPNA7, SLC38A4,
ENSG00000264772, SERPINF2, ITPKA, ATP5MK, AXL, CDKL3, GNA12, GALNT13, ORM2, MFN2, FANCD2, AKT1S1, RPL41, ZNF34, ENSG00000256159, LINC01902, LOC124902108, RCAN1, MPND, TEFM, LINC02965, AC068675.1, WDR25, FZD4-DT, PUS10,
ENSG00000230142, CRK, BAIAP3, LOC124900275, PSMC1, UNKL, GRN, BET1L, ENSG00000278050, LIN37, WWC1, VAT1, E4F1, AL358472.4, ENSG00000272523, RPL12P3, SLC39A7, METTL17, ENSG00000227236, HDHD3, ENSG00000257155, RPP14, LIN52, APOL1, ENSG00000253047,
ENSG00000238150, ENSG00000260430, RNU6-563P, AC080013.5, TRMU, ZC3HC1, CSRNP2, ZBTB38, FBLL1, ACVR1, COX14, UBAC1, ENSG00000248740, CRTC2, TRIB3, ATP5MJ, AP002478.2, CCDC146, GSPT1, PPM1K-DT, APBA3, TFF3, KIAA1671, KDM3A, PLA2G12A,
ZNF684, TEF, AC005759.1, WFDC3, CHLSN, SYNJ2BP, LY6G5C, ZDHHC8, ZNF767P, SEMA3D, MSANTD2, ENSG00000260338, PSD4, SCLT1, MRFAP1, PTK2B, SGO1, PIP4K2B, COG3, SPC25, ENTPD2, ENSG00000173366, STRADB, POLR2L, LOC115308161,
AJUBA, EARS2, EEF2KMT, SKOR1-AS1, ENSG00000269026, LOC124904686, MMS19, ZNF623, CREB3L4, AURKA, SEPTIN10, KLF6, EMILIN2, AMBRA1, VSNL1, ENSG00000126861, NAMPT, PTP4A1, APMAP, SLC75A1, IL23A, FRMD6, ADCK5, ENSG00000258446, FKBP10,
YWHAH, LRCH3, RPRD2, TCFL5, HASPIN, RREB1, LRP1, LOC100652758, JAML, WIPF2, PNPLA7, PTGES3L, MRPL35, MED18, CTTNBP2NL, SPATA6, CDR2, SPPL2B, GNB1L, DNAJC7, POLR2E, TMEM175, ENSG00000235010, TTC28, MTSS2,
CCDC86, CACTIN, POT1, ENSG00000279602, RERE, EAPP, CCDC34, LFNG, RPS21-DT, WIPI1, ENSG00000273734, TNRC18, ENSG00000248235, ATPAF1, SMLR1, AC010907.2, MAP3K15, VTRNA1-3, PCM1, USP12, TM9SF2, TUBB4B, POP7, SLC12A9, COX7A2L,
ZNF134, OSBPL11, CSTF2T, NDUFA3, ANKRD9, MRPS21, PPP5C, DHX37, TCF3, AC018653.1, TMEM223, DDX46, GATB, CWC27, ENSG00000228917, TRAPPC9, SPCS3, GNL2, SPEN, AC133919.2, SPOCK2, MIR99AHG, BNIP3L, SPATA12, ARHGAP22,
ECE2, ENSG00000267174, TGM2, TGM4, ENSG00000227482, TOX4, ENSG00000203441, TIGD1, HSD3B7, ETS2, ENSG00000272741, SNRPA1-DT, TIGD2, LOC729732, FAM185A, CNOT2, TMEM220, ANKUB1, DHRS4-AS1, LINC00574, TMEM217, RPS29, ARSF, RDH11, BPNT2,
IARS1, SNORA24B, KDELR1, STEEP1, PRKRIP1, CHM, INTS10, OCIAD1, LOC100422188, CBR4, CDC25B, LONRF1, ZNF781, MAPDA, ST3GAL5, MRPL48, COQ2, RAB26, SHTN1, SEC23B, ENSG00000283563, CATSPERD, ETV2, PPARD, RERG,
SEC23A-AS1, ENSG00000258465, SAFB2, HNRNPL, SLC9A3-OT1, PDE2A-AS1, GOLGA7, PTPRS, ATP13A3, PRRC2C, NSMCE4A, RPS3, SNRPN, UBR5, KIAA1143, ADGRG3, ZNF12, ZNF670-ZNF695, ACOT8, AC100778.3, PRKCA, DMAC2L, TGFB1, ENSG00000226853, ENSG00000224647,
ZNF627, EIF4E, BYSL, RPL23AP82, OSGEP, DCUN1D4, ARHGEF2, RIOK3, COPZ1, FLJ33534, CHMP1A, SLC35D2, STX8, VAMP1, E2F2, MBD6, SERPINC1, TTC36-AS1, BSN-DT, RIF1, TIPIN, PRPF39-DT, LRRC56, MRPL24, THBS3,
ULK4, TTC13, NXF1, NMNAT3, TCP11L2, ENSG00000257252, PHF10, CRYBB2P1, BNIP2, CCDC90B, CRLS1, STX12, AC074212.1, CLDN4, NEDD4L, HIPK1-AS1, CFAP52, DAB1, DBP, DRAP1, USP34-DT, ZBTB40, GNL3L, VARS2, PLK3,
UCHL5, MBTPS2, MRPS30, AL627230.4, FLVCR2, WAC, ATP13A4, KANK1, SARAF, AKTIP, GRAMD1C, IRAK4, AL161756.1, PIK3R3, SNRPF-DT, TTC16, HYCC2, XRRA1, PHLDB1, TRIM4, MLKL, SELENOH, GPD1, MIR759, AL117379.1,
ARB2A, H2BC10, RUNDC3B, FBXO34, CABP1-DT, PJVK, SOCS6, MLX, HPN, SIVA1, LRP11, TFE3, WDR4, RRN3, AC093512.1, PIK3R4, SIRT4, TMSB10, SNHG21, ANKRD36B, THAP1, LINC01426, MFAP1, AP003306.1, LINC-PINT,
THEM6, MIA3, PRIM2, SLC25A20, SERPINE1, ZNG1A, TBC1D10A, AC112907.3, RN7SL494P, UNC45A, LOC124904411, RFXANK, ENSG00000254779, HIC1, RMND1, DENR, ZBTB9, FRG1CP, BMF, HSF2BP, OSBPL10, MIR153-1, PYCR3, MED21, ATG101,
CPSF4, BUD13-DT, DENND5B-AS1, MFN1, ENSG00000064489, ABCB10, MMACHC, KIFC1, ELK4, VAPA, CDK19, ENSG00000273217, TINAGL1, ENSG00000255533, ENSG00000279243, EMSY-DT, ADRM1, RAB1A, PCCB, TESC, SLC25A15, PSTK, HYAL3, AL139424.1, ENSG00000237021,
TMEM253, PRDX4, ATP11A, LINC01547, DKKL1, FGFR1OP2, SERPINA12, ESD, ENSG00000245552, CCDC170, LRIG3, NIPSNAP2, MATR3, SNRNP48, CRPPA, NSA2, CLDN16, FXYD2, ALKBH7, MIR4470, ENSG00000259595, MRPS18A, ZNF582-DT, FANCG, RABGAP1L-DT,
ZNF280A, ENSG00000225205, TBCK, ARSB, GNPDA2, AZGP1, TNNC2, ASPH, NCOR2, ENSG00000260170, ZC3H12A, ENSG00000251675, LINC01600, ACLY, RABGGTB, AC015802.5, MEIS2, UBA6, SNHG11, JUND, C4orf33, ENSG00000159216, RAB8B, PRMT1, TLCD5,
CCDC116, TRGV7, ENSG00000265028, TMEM177, MIR5696, RAB11FIP5, HILPDA, C1orf56, SLC25A24, NPSR1-AS1, HLA-E, RPIA, RNF216P1, FAM234A, TDRD10, CCDC14, GUSB, KMT2E, CLTA, DZIP3, EFCAB14, EPCIP-AS1, SLC35E1, NR3C2, ZNF529-AS1,
COTL1, NCSTN, ARID1B, KIAA1328, SRFBP1, AC008592.2, UTP4, AC009720.1, RPH3AL, PKIB, ENSG00000259409, GET1, TRIP4, CTDP1, ZFR, ENSG00000266929, HAGLR, NPPA-AS1, RIGI, TMEM258, HNMT, TLE1-DT, GRAMD1A, GNAI2, ABCD1,
FKBP9P1, MIR4487, ADNP, COPB2, IMMT, PCAT7, NR4A1, MR1, ADO, DIP2C-AS1, LTN1, GPR6, ESS2, ENSG00000267852, GLIS3, FAM86JP, FAM3B, ENSG00000237854, SETBP1, TNFSF4, ARPC1A, ACD, PYM1, LTBP4, PTEN,
ARAF, ZNF737, SLC25A5, NT5DC2, RN7SL688P, FASTKD4, SURF1, ENSG00000253669, LINC02352, ERGIC1, EID2B, EPS8L2, ZFHX2, ATP23, AC078850.2, CDRT15P3, ZNF585A, SERPINF1, MSTO1, RAB11FIP2, TNFRSF10C, NOMO3, STAR, RALBP1, AC125494.1,
ACTR3C, ZNF483, TMEM128, AC090229.1, MIR7153, HSD11B1L, SMARCA1, AC020978.5, DNAJB14, YY1, PRPF4, TOMM34, NES, ENSG00000267228, ZNF274, PIPOX, SMAD3, ENSG00000277599, RBM25, RNU11, AC021549.1, FRRS1, SPC24, AC064836.3, KDM7A,
RGS14, CCNG2, ENSG00000224043, KRT18, MEMO1, ATAD3A, ENSG00000259238, AMBP, NDUFC1, BABAM2, CCDC117, ZNF775, AKAP10, MMUT, AC026401.1, ENSG00000259347, MIR7850, ELOVL3, SEC14L5, DRC2, SP5, EMC6, AC008686.1, BBS7, TOP1MT,
PLA2G15, CCNDBP1, ZNF8-ERVK3-1, SSUH2, FMNL3, MIR4512, PIKFYVE, RBBP5, TRADD, VPS33A, INTS6, C7orf25, PPP1R15B, CAND1, PPP4R3B-DT, DUSP11, LOC105377329, CAAP1, KLHL32, PDXP-DT, TMEM268, CALCOCO2, DCP2, CCDC163, JARID2,
PNO1, AC064807.3, COL16A1, KANSL1, ENSG00000258881, FOXN3-AS1, PIP4P1, ITGB1-DT, RPL17, TOR1B, AL353771.1, C16orf86, SEPHS2, SDHAF3, LINC03011, SLCO2B1, RPS17, UTP23, CUL4A, NOC4L, LARP7, XPO7, GPER1, ENSG00000229931, AC008443.4,
SAXO1, DBIL5P, ZNF217, EEF1D, SEC14L1, NHLRC2, SEC24B, ENSG00000230731, OSER1, GLRA1, ZNF530, SLTM, DHRS4, HEATR5A, MRPL33, SUPT7L, GCNT3, SPIRE2, SERTAD2, ENSG00000245768, PPM1F, ZNF221, MRFAP1L1, STXBP6, H2BC12,
DEK, ENSG00000267986, ZNF296, ATP5MF-PTCD1, SPRED2, AP1B1, ANXA4, TRAPPC2B, TCERG1, RGS9, TOP2B, MAP2K4, DMPK, ASPDH, IFRD1, DDX60L, UBTD1, SLFN12, BCL2L13, FAM229B, BRD2, PELATON, AP5Z1, ATP6V0A2, GTPBP3,
LRRC71, TMEM129, TOLLIP-DT, L3MBTL3, ELFN1-AS1, DHCR24, SEC13, SHC2, EFNA4-EFNA3, CAP2, MYO9B, AL137856.1, BCL2L2-PABPN1, PPARGC1A, ZNF284, PCGF3, NORAD, GDF5, AC024267.6, ENSG00000176700, PRPSAP2, SIRT1, CARHSP1, WDR55, RBM26,
RUNDC1, MIMS1, VDAC3, BRD1, DGKA, SNAI3-AS1, DOK4, PRDM4, NDUFV2, ZFP30, GCSH, INPP4A, ACSM1, PRPF18, XPOTP1, CTNNBL1, FBXO33, AUNIP, ZBTB26, MCTS2, EBPL, ENSG00000272086, KXD1, FAM86B1, AC011498.1,
RRAGA, ASB6, MIR194-2HG, RBM23, ANKEF1, SF3B1, H2AC17, MOV10L1, ZNF584, STAG3L3, CACNG2, ZNF554, PHF20, DTX4, ENSG00000223508, SERPINI1, BRCA2, AANAT, TRIM17, PLCXD2, ENSG00000272752, RAD23B, TPM3P9, H2AX, RPL27A,
MTM1, GOLGA7B, PGM2, AL022157.1, CIDEC, SDCBP2-AS1, FAM13A, TAF8, ZBTB20, NMT1, CHILL1, IFT74, DENND3-AS1, ITFG2-AS1, VPS33B-DT, FBXL20, TBC1D2, SART3, ENSG00000268858, ARID4A, INPP5D, USP31, SRRM3, POU2AF1, ENSG00000273049,
GCLM, HSD17B7P2, ENSG00000245958, LAMB2, RNF19B, PVR, VDAC1, H1-10, LINC01270, HROB, NMD3, LMF1, NUDT17, AGO3, SNX30, NBEAL1, PDXK, FRMD5, TNS2, EFHB, AC007250.1, DDX19A-DT, NOL11, ZNF326, LOC124903629,
TMEM9, TLE6, ENSG00000273259, ETFDH, ZMAT5, ADH5, MRPL30, MYH10, EBNA1BP2, NR2E1, MAP4K3, PGK1, CSTB, QTGAL, SLC38A11, EPC2, ENSG00000279407, HACD3, KNTC1, TEAD2, ATP2A2, CA11, ATP7B, ANXA5, SETX,
PRP4K, CARS1, RBM18, KNOP1, PAQR9, CACNA1D, SLC38A10, ENSG00000229498, ENSG00000260031, ENSG00000260213, AC011005.4, SIPA1, ZNF143, CENPQ, HNRNPAB, RPL9, EPDR1, RBIS, LINC02453, METTL2B, DNER, SLC39A11, MIR449C, STAT4, RSPH3,
ZNF721, FAM76B, CRNKL1, ENSG00000267416, AC245014.3, MAPK7, CORO2A, CD72, SIAE, HK2-DT, ZNF644, ELOVL5, SPATA20, CETN3, CHD8, FADD, LOC107985532, TXNIP, LSP1P4, WNT9B, FAM66B, AGPAT1, PBX2, SPIDR, ACOT2,
ENSG00000228432, DYNC1LI1, CYRIB, LYSMD3, MCM8, LOC105372988, SNORA7A, H2AC6, TLCD2, LOC124900430, ENSG00000267239, ENSG00000224157, ESF1, CNIH3, NAF1, SNORC, ENSG00000258404, TCIRG1, RPL14, ATP5F1E, FAM114A2, AC092944.1, FAM156A, PAH, ENSG00000254363,
ENSG00000228015, ENSG00000280400, SAAL1, RARS2, ECHDC1, AP000769.2, STAT3, UROS, MIR3663, PLAAT5, KLC2, ENSG00000232104, C19orf73, MINDY1, LINC03146, AL451137.2, C10orf90, NDUFAF4, PPIA, IL6ST-DT, ATP6V1G1, BACC1, CORO1A, ACADS, ENSG00000224321,
YPEL3, AC005828.4, CKS2, AC026458.2, TADA3, NR6A1, DHX8, GCC2-AS1, ENSG00000283352, ENC1, NR4A3, LINC00933, ATPAF2, SEM1, ENSG00000236591, ZFYVE9, ENSG00000279584, NFATC3, LOC100996437, RMI2, POLN, LOC105370921, AL360270.3, CHEK2, CREB1,
SLC39A3, ARHGEF12, ENSG00000229947, TRMT1, CAPRIN1, TTLL11, WASHC3, ENSG00000267532, SDHAF2, ENSG00000272502, DAD1, CEP120, BPNT1, TBC1D23, CEP95, CBLN3, DCXR-DT, ENSG00000263293, SNX24, FTSJ3, CLCN2, ENSG00000225138, HSF4, ABCA1, GRM2,
ROCK1P1, BSG, TNPO2, LYRM1, ZBTB45, TRIM41, ZNF460, SLC38A3, CHD6, SLC60A2-DT, H4C4, ENSG00000272888, VPS33B, ADD3, H2BC17, AC093904.1, KBTBD6-DT, HTD2, IRF2BP1, DGKG, TMEM245, SEC62, ENSG00000255508, ESCO2, ENSG00000268133,
ENSG00000256861, RRP8, HEBP2, AC051619.8, CLTC, KIAA1191, GGT7, SMIM14-DT, AC114488.3, AC005288.1, AL031665.2, ZNF570, C8orf44, KRIT1, RAB17, SDAD1, MIR4458HG, CCDC25, NUP188, SLC36A1, ENSG00000279114, APTR, TMEM161B-DT, ARL15, HMCES,
THAP9, EIF4G2, TTC4, DYNC1I2, AC074286.1, ENSG00000259699, VEGFD, C1GALT1, PSMG1, CEP83-DT, TTLL12, SLC6A12, POLG2, RPUSD3, NHSL3, MIR148A, ZAP70, HNRNPF, MYRFL, FAM168A, ENSG00000260156, AC074032.1, CRELD1, RBM12B, MTARC1,
LOC124906194, TEX2, FOXN3, DLG5, TRAIP, ENSG00000279063, SERPINA7, IFI27L1, XIAP, TMEM243, TEDC1, ZDHHC14, JPT1, ENSG00000270761, UBE2D4, ZNF706, KAT2B, KCTD11, GPR156, RRP15, NUDT3, ENSG00000196951, SGK3, GMNN, NUBP2,
FGGY, AC090826.2, HIRIP3, PPP4R2, TENM3, C22orf46P, CLGN, AP001363.2, NUP93-DT, PKD2, ASH2L, HEMK1, AP001062.2, MAEA, CDC16, HIPK1, ATF7IP2, EIF3I, SMIM26, SERPINB8, TIMM44, FOXP4, OXR1, SPOP, NKAIN4,
C8orf33, OSCAR, STT3B, CADPS, GAR1-DT, ARRDC2, ZFYVE16, AC017083.1, AL445490.1, AFF4-DT, DOK1, ZBED8L, ZNF567, FAM174A-DT, RNF40, MORN1, CSTF1, LMAN1L, ENSG00000248161, LIG3, PDCD2, AP001412.1, NPAT, CEP85, AP4B1,
SUGP2, TM7SF3, CCDC183-AS1, RAB31, FOXA2, PDCD7, AIFM1, SFXN2, SOWAHD, RBM26-AS1, DOT1L, SBDS, DUSP13B, MAX, ENSG00000237655, NGLY1, APOBEC3D, NDUFAF7, SERPINA11, ENSG00000255968, AC068473.5, RPE, WWC2, RILP, ENSG00000271119,
IL18R1, PPAT, ZBTB24, CHORDC1, ANO7, PPAN-P2RY11, ENSG00000283189, ENSG00000236318, GRWD1, CBX8, DHRS2, FKBPL, TMEM254, PKLR, BRD3OS, BMS1, LOC102723834, ENSG00000182057, ZNF195, PRC1, HNRNPUL1, NAA60, PRLHR, IRF2BPL, KIAA1217,
ENSG00000227959, AC106874.1, APBB2, PBLD, SUMO1, CADM1, ZNF7, SLC35F6, NUP42, PDE4DIPP6, ZHX1, MON2, SEPTIN7P2, FAM227B, PRKAG1, AL365356.4, MPHOSPH8, ENSG00000233246, MBLAC2, LOC124903567, CKS1B, SLC30A6, ENSG00000223935, TOP6BL, LIF-AS2,
UBR7, RND3, AL023806.1, AC010997.5, CSF3R, EVA1B, TRAF1, POLH, MTFR2, USF1, COMMD4, TYW1, INO80B-WBP1, CDCA8, ENSG00000255439, AHSA1, GNAQ, EFCAB12, RNF13, RPS28, BRIX1, SMG1, ENSG00000279174, PCGF3-AS2, HNRNPDL,
TIMMDC1, UBE2S, CCDC196, SSTR5, RRP7A, SFT2D1, CPSF7, ZNF37BP, CLK3, AL139246.4, ZBTB10, SRP54, SRSF10, CNBP, OAZ2, ENSG00000266302, SNRPD3, TMEM232, BBS12, METTL2A, NR2F2-AS1, AATF, MPST, FAM86FP, SLC52A2,
FRG1BP, SLC35F2, RETREG2, ENSG00000277427, ZSCAN22, COPS8-DT, WBP2, ZNF528-AS1, ENSG00000253428, GRK6, PSMD9, AC090607.5, FAF2, ENSG00000267395, RDH10-AS1, NAE1, RAB17-DT, LRPPRC, STARD3, ZNF827, TBC1D10B, SNORD25, RPL31P24, SIX5, SET,
GFOD2, SFXN3, AL392172.1, AC245014.1, MED17, SIPA1L3, NPDC1, SLC35G2, DCTN2, AC114803.1, RNF31, EFHC1, ENSG00000196096, RFC3, ENSG00000213297, SLC51B, C6orf89, ENSG00000244167, BDP1, HPR, EIF1, TACC1, ANKRD49, IQGAP2, RANBP2,
NUFIP2, ACADSB, ERGIC2, CDYL-AS1, TMEM168, ENSG00000237298, ENSG00000257512, DUSP12, FOXN2, SPAG8, SLC27A1, MAP2K6, RASSF4, ENSG00000144455, LRRC14, ZNF56P, CNOT11, UBE2H, ERMARD, ENSG00000225727, ZNF253, PNPLA6, AC004908.2, INO80C, LYZ,
ENSG00000271853, CCDC77, POLG, DUS1L, LINC01134, MNT, NLRC5, PCDHB13, KAZALD1, CCDC144NL, AC145285.6, MPDU1-AS1, FAM162A, RBM8A, ZNF18, GALNT10, WASHC2C, INPP5K, TOM1, SNORD3J, ENSG00000004866, AC008572.1, SLC27A2, PTMS, CELF1,
ENSG00000280987, CRTAP, AC012409.1, ZNF777, CYTH1, LINC01260, RUSF1, SNORD60, ENSG00000282804, PPP1R8, ENSG00000214265, ENSG00000231207, MIR4421, AL034374.1, DDX51, PRKAB2, GTF3C1, ENSG00000223635, CLASP1, FMNL2, TBCC, AQR, UROD, DOCK7-DT, TGOLN2,
DNAJC19, CHD9, PSD3, RRBP1, GLTPD2, TYK2, WBP4, DPAGT1, HDGFL2, ANKRD1, ENSG00000245904, GCNT2, ORC1, JUP, RPL35AP17, MYCN, ADHFE1, PITX3, FCF1, ENSG00000258017, MIXL1, SKIL, LINC02008, AC091212.1, CITED2,
SHB, SPINK4, TNPO1, SLK, PCNX4, DLEU2, ZNF30, MIR7-3, MORN5, FBXO34-AS1, ENSG00000255104, HNRNPLL, FKBP4, SLC16A5, DYM, PARP2, POLE4, MARCHF5, ACTR6, ENSG00000275944, ENSG00000105793, XPNPEP1, UXS1, PTBP3, FXN,
PARD3, HDLBP, ENSG00000174840, RIN1, ENSG00000279753, ENSG00000266501, LINC00862, POP5, CDK9, TPM3, AC111182.1, ENSG00000281162, WASHC5, CES2, ENSG00000270299, YBX1, BMERB1, CNIH1, EMG1-1, PPP2CA, TTF2, DBI, ENSG00000242797, GLYATL1-AS1, ENSG00000196295,
ENSG00000280194, AMMECR1L, RPL7A, AC010719.1, ZNRF2, STAG1-DT, ENSG00000258677, ARMH4, CDC42, LLGL1, TKFC, DPH2, FRA10AC1, TRMT10C, PAFAH1B2, ENSG00000272524, UBAC2-AS1, INTS14, DHX36, ZBED6, TOPBP1, COMMD1, SKIC8, INPP5E, ITIH1,
HSP90AA1, POLR3A, PRPF38A, FER, C2orf76, GCKR, SPESP1, ATP6V1G2-DDX39B, PSMD7-DT, NUDT5, GGT1, CCNK, BHLHE40-AS1, AP1S1, GET3, COX11, ASPHD1, SLU7, DNAJC27-AS1, FAM222A-AS1, RFC1, RTCB, GRAMD4, ANKRD6, ENSG00000268643,
ING3, JMY, ALG10B, EI24, SNAP25-AS1, MANBAL, RFK, C8orf76, LETM2, B3GNT8, SUB1, ENSG00000260735, TYW5, UBL7-DT, AAR2, P3H4, EXTL2, UBE2G2, SLC19A3, LOC105377261, ZNF557, DCTN6, UBE2F-SCLY, AC010198.1, MIR219A1,
ENSG00000197099, GGACT, AL359182.1, AL359878.1, UQCC6, DTWD1, MIR7-3HG, SMAD2, TTC39C, SH3BP2, PTRH1, RPS26, ENSG00000223349, SLC38A7, LRRC47, AL139807.1, DHX40, HCP5, RECQL4, KIF3B, GNL3, RNF10, ENSG00000278400, AFF1, PAFAH2,
AC022098.2, EMC8, CCDC154, KRR1, EIF6, LIMK2, RLIG1, HIC2, CENPA, PPP4R3A, ENSG00000176124, STK4, NRM, METTL15, AC110769.2, SLC41A3, ENSG00000277602, APOC2, TRMT2A, HDDC3, ZNF587, DHX29, CFAP96, CASTOR3P, AP1M2,
CIPC, IDH2, RPL15, RRP36, FGF7, PRKCZ, KPNA4, STK10, SNHG25, RSL1D1, PBX1, PCGF2, PCNA, IQCB1, RNU4-2, KCTD15, MPV17, MTIF2, ENSG00000177337, SUMO2, EMX1, LUC7L, SIK3, TEX22, TOR4A,
TMED1, ZNF286B, COASY, GMFG, SEPTIN7P13, PRMT5-DT, CRBN, ABR, PIK3CA-DT, MAST1, PLCD3, BSDC1, FAM220A, CENPW, OSCP1, ENSG00000253695, TNFAIP1, SCAMP1-AS1, USP36, USP48, GLI4, ARMC1, DCP1A, PHLDA1, ENSG00000203804,
PHRF1, MAD2L1BP, ASB9, PMPCA, ACAD10, TMEM256, ENSG00000271040, C1orf174, ZNF576, AC040914.1, PPP1R16A, ZNF569, NFKBID, EEF1A1P23, ENSG00000224786, LRIG3-DT, CNOT9, TNS1, ZNF609, ENSG00000275688, STK17B, MDM4, C2orf42, WTIP, SNHG7,
EMC1, ENSG00000224086, DCHS2, MARK3, ZMYM4, PLCB4, MRNIP, MIR618, EEF1A2, AC008764.6, NBPF19, ENSG00000263063, SQSTM1, RPL31, ZKSCAN4, ENSG00000259424, HIF1A, FDX1, RORC, ENGASE, UGT2B10, DENND2B, MAP2K3, N4BP2, MCRIP2,
ENSG00000226900, AC025048.1, RNPEPL1, ZNF749, ZNF843, AL355482.1, MTX3, STXBP1, CDK6, ENSG00000257808, TRIM29, PI4K2A, DDX55, KCTD21, APLP2, SH2D5, AC097532.2, THBS1, ENSG00000271284, LOC101928053, ENSG00000140650, PLAA, AC027644.3, ZC3H13, SPATS2,
ZNF416, TCEA2, GALK1, FAM47E, CFAP99, SNHG1, PKM, EFCAB13, LRP10, LOC124905119, ZFP14, GPSM1, CNTROB, ANKRD10, MRPL38, HMOX1, ZNF20, MRO, EML3, CRADD, USP6NL, ZNF547, CEP250, DDX1, ACTR8,
INCA1, HS3ST2, DTNA, CRYZL2P, DISC1, LIAS, AGMAT, IL4R, CAB39, NUP107, DNM1, PLEKHA8P1, SHARPIN, ZNF638, NDUFS4, ANKRD17, MYO3B-AS1, PEX39, HTT, AC131212.1, TOM1L2, LRMDA, GON4L, DNAJA2, CSNK1G2,
ATP5MF, ZBTB49, SH2B3, ZC3H11A, ZRANB2-DT, BAIAP2-DT, COG1, LINC00229, CDC37, HEMK2, SPAG16, SCAMP1, ABCF1, ACOT1, AHI1, RPS19BP1, FILIP1L, EEPD1, CHSY1, ENSG00000247844, ABHD14B, MAIP1, ELP2, MIR4522, U2AF1L4,
MAN1C1, MZF1, COA3, RSF1, SWAP70, OSBPL6, PMEL, TRAPPC6A, SLC71A1, CENPO, DNAAF1, WASHC4, TUBB3, PARGP1, DCPH1, TMC6, ZMPSTE24, SDC2, ENSG00000254732, AATBC, DDR1, ERCC5, PLEKHA8, CYB5B, SNORA21

Factor: MIER3 (MIER family member 3)
